syndromic X-linked intellectual disability 14
Rattus norvegicus, Alliance of Genome Resources disease annotations

A syndromic X-linked intellectual disability characterized by mild to severe intellectual disability, autistic features, slender build, poor musculature, long, thin face, high-arched palate, high nasal bridge, and pectus deformities that has material basis in mutation in the UPF3B gene on chromosome Xq24.

Identifier: DOID:0060821
Synonyms: MRXS14; syndromic X-linked intellectual developmental disorder 14; syndromic X-linked mental retardation 14
Parent terms: is a syndromic X-linked intellectual disability
Evidence codes: IEA electronic annotation

Associated genes (1):
- Upf3b (UPF3B, regulator of nonsense mediated mRNA decay): implicated via orthology, IEA based on UPF3B (Hsa)
